Organism: Mus musculus
Source: Mouse Genome Informatics, Mammalian Phenotype annotations of single-gene genotypes
Further genes annotated only to more specific terms: 2885

Genes whose perturbation gives this phenotype (1):
- Zfand2b (zinc finger, AN1 type domain 2B): Zfand2b<tm1Otin>/Zfand2b<tm1Otin> PMID:26692333

Phenotype: abnormal myeloid cell morphology
any structural anomaly of a cell of the monocyte, granulocyte, mast cell, megakaryocyte, or erythroid lineage
Identifier: MP:0013658
Parent terms: is a abnormal hematopoietic cell morphology
Child terms with annotated genes: abnormal megakaryocyte progenitor cell morphology (23); abnormal platelet morphology (600); abnormal myeloid leukocyte morphology (1266); abnormal erythroid lineage cell morphology (1698); abnormal myeloid cell number (829); abnormal granulocyte monocyte progenitor cell morphology (13); abnormal megakaryocyte-erythroid progenitor cell morphology (8)
